Organism: Homo sapiens
Source: Rat Genome Database disease ontology annotations
Evidence codes: EXP inferred from experiment; IAGP association of genotype and phenotype; ISS sequence or structural similarity

Genes annotated directly (1):
- ZFYVE26 (zinc finger FYVE-type containing 26): EXP from CTD; IAGP from ClinVar; IAGP from OMIM; 13 more

Disease: hereditary spastic paraplegia 15
A hereditary spastic paraplegia that has material basis in mutation in the ZFYVE26 gene on chromosome 14q24.1.
Identifier: DOID:0110768
Synonyms: autosomal recessive spastic paraplegia 15; autosomal recessive spastic paraplegia type 15; hereditary spastic paraparesis type 15; Kjellin syndrome; recessive spastic paraplegia with retinal degeneration; spastic paraplegia 15
Parent terms: is a autosomal recessive disease; is a hereditary spastic paraplegia; is a retinal degeneration
